PTK2B (protein tyrosine kinase 2 beta)
Homo sapiens, KEA3, PhosD.All library

Content: substrates predicted by PhosD

Predicted substrates (1144):
BMI1, PLEKHF2, SF3B6, STRADB, FLT1, AURKA, PABPC1, CAMKK1, FHL2, EIF2S1, RAP1B, PCBP1, CDK1, PIK3C2B, NR1I2, KHDRBS1, STIP1, PTPN4, DAB2, NOTCH3, TEK, SNRNP200, MOS, SRSF7, NFKB1,
RAB2A, G3BP2, IRF8, ITSN2, S100A11, TJP1, SMARCAL1, PCBP2, NUCLEOLIN, USP33, ORC1, TRIM63, FKBP6, SRSF6, TP63, NTRK1, NOS3, NR4A2, SGK3, TBK1, LYN, SQSTM1, CHP1, MCF2, ARHGEF11,
RASSF2, PAX5, PIK3R3, PPP2R3A, NTRK2, SKAP2, SH2D1A, FUS, ISG15, ERP44, RALYL, TRAF6, HGS, DNMT3B, APPL1, RPS6KC1, VDR, GAB1, GAS7, EZR, U2SURP, RNF20, SHANK3, RBM27, BCAR3,
RGS7, TNS3, SRPK2, CIRBP, PSD3, TXNL1, WTIP, CDK5, PDIA3, RPL23A, MAGED2, ASB2, TEC, PRKX, DNM2, MARK1, CAPNS1, SMARCA4, PIK3R2, CYTH1, SAE1, ATP5F1B, MPRIP, MAP4K1, BIN1,
CPSF7, DCLK2, CAMKK2, TXNIP, FLNB, CD38, MEIS1, PDGFRA, RIPK2, POLR2H, INPPL1, AKT2, CDKN2B, IRS4, CSNK1A1, RPH3A, ANKRD40, INPP5D, PAK5, MPP3, IKBKE, CIB1, ERBB3, RNF2, SCYL3,
MAPK7, CTBP2, ING1, TRAF5, TGFBR2, HNRNPLL, DLG4, PKN1, VCP, RBM10, RASSF8, HNRNPH3, STK25, SH2D4A, ASAP3, S100A8, STK16, PCGF2, HERPUD1, EPB41L3, HNRNPR, TLN1, PML, MAST1, YWHAB,
ING3, RXRA, AMPH, PAK2, BMPR2, MYL6, PPARG, PHKG2, QKI, CDO1, ARHGEF15, CSF1R, MAPKAPK3, RPA4, UBB, AJUBA, AKT3, POU4F2, SOCS1, RHOH, MAP3K11, CAMK4, RBM5, RAC3, SRC,
GSK3B, NUAK1, NR3C1, PLS3, FLG, RNF31, PRKCI, BAG1, MAP3K5, SRSF5, MAP3K4, HSF1, LDHA, ORC4, NONO, HUWE1, DBNL, FMR1, RHOQ, ACVR1B, VHL, MAP3K1, RBM14, VAV3, VAV1,
MAP3K7, GRB7, UNC119, ACTN4, CFTR, MAPK13, ZDHHC17, YES1, GLRX5, RBFOX2, PTPN14, DHX15, PRDX3, SNX18, OTUD7A, HNRNPH2, TAF15, TGFB1I1, FOXO1, RIPK3, ACP5, POLR2G, RBM26, CBLL1, GPN1,
DDX27, RAD23B, REL, RNGTT, IKBKB, S100B, HTATIP2, LASP1, PAK6, MAPK4, MATK, KCNH2, RFX4, DPF2, EPHA2, EPHA3, EFS, RAD23A, PPP3CA, NCK1, MAP3K14, IRF3, RCHY1, MAP2K7, PAX7,
SOCS2, IGF2BP3, LMO7, POT1, PKM, NOSTRIN, NR4A1, PSMC5, MYO1E, RFC1, ETS1, BIRC3, TRIM72, EIF3K, NPHP1, CCS, LATS2, ROS1, MAP2K4, HSF2, HLCS, PKLR, DTX1, HNRNPD, NSD2,
RBPMS, NFKBIE, SH3BP2, ACLY, PRKCD, SPI1, ARHGEF7, IRS1, PRDX2, FNBP1, CTTNBP2, PPP3R1, PRKG2, PHLPP2, CSK, DOK1, MARK4, MTA1, FOXO4, P4HB, ZHX1, BCAR1, ABL2, DOCK3, PRKACB,
NAPA, EIF5A, U2AF2, DIDO1, PTBP1, GAB2, SMARCC2, PIAS4, SOS2, RELB, GRAP2, ASB15, MTHFD1L, SCYL2, ARHGDIA, TRIM32, ASAP2, DAPK1, EZH2, ARHGAP8, EIF1AX, FYN, PRKCA, SRSF1, STK33,
RNF139, PPP1CB, MTA2, AKAP13, INO80, TRIP6, SYNCRIP, ZEB2, HNRNPK, RBM25, RHOC, SFPQ, SMARCAD1, POU2F1, RFC5, SPTA1, SMG1, N4BP2, ETS2, ARID2, PSMC4, RBFOX1, EP400, GTPBP4, FYCO1,
ITSN1, USP25, KMT2A, SYK, CLTC, ESR1, RAC2, FOXP1, SF3A1, RNF111, AIRE, PRKAR1B, BLK, NCOR2, EFTUD2, KDM6B, LDHB, HNRNPA1L2, EPHB3, IRAK1, WWOX, NKX2-1, MELK, TIAL1, GSK3A,
TRIM8, SNCAIP, BMX, ZFYVE9, DYRK1A, TXNRD1, RNF14, CLIC5, MET, EPS15, GTF2H1, RAB17, NCKIPSD, TXNDC17, NR2C1, RAP1A, YWHAG, DDX18, PRKCQ, BRCA1, FGD1, TRIP10, MAPK1, INVS, MSI2,
KCNIP1, DLG3, ROR2, RNF7, CDKL2, MEX3C, LIG3, ASB13, TAF3, MAPK10, DNAH2, MARCHF5, MERTK, CDK16, CHTF18, LPXN, BCR, NEDD8, S100A7, CDC6, MTREX, DDX46, SRBD1, CUL1, FIS1,
FANCM, RPA1, ILK, TNIK, RFWD3, SHC1, ABI1, HNRNPF, RIN3, PLD2, UBQLN4, NFKBIA, DNM3, MDM4, TYK2, CDC27, PCBP3, DDX42, S100A6, SH2D3C, RIOK3, NEDD9, DDX3Y, PIK3CD, CENPB,
TRIM37, POU5F1, ERBB2, PA2G4, ARRB1, SDF4, LIMCH1, EIF4A3, SPEN, DHX30, EXOSC1, KDM4B, DCUN1D1, DYNC1H1, HNRNPL, LRRK2, KIT, PRKG1, HNRNPH1, ELF4, LIMA1, ATAD3A, CDK11B, MST1R, DGKI,
CDK9, DDX3X, ATM, RAB1B, CALML5, DDX6, ADAR, SORBS3, NF2, GLRX, SNRPA, DDX39A, CRK, EIF3A, STAT1, MCM7, DMAP1, RPS3, CLTCL1, RARA, ENAH, ELAVL3, CELF1, ACTN2, PDIA2,
RPA2, RAB11B, CDK17, ESR2, NDUFA9, RGS3, STAT5A, SH3PXD2A, MCM2, BLNK, MYL12A, ARHGAP17, RAB11A, DECR1, MAPK6, VASP, RBM28, CUL2, MYLK, SAFB, EPHA8, PGR, FKBP5, PPARGC1A, FGFR3,
STAT3, MEX3B, DYRK1B, MEX3D, KANK4, ARHGAP5, RBM48, CDK18, PEX5, BRSK1, FHL3, CDC5L, RFX1, RPS6KA2, E2F3, MAPKAPK5, BAHD1, NR0B2, PRKAR2A, FYB1, PRPF19, SRSF2, HNRNPCL1, NR5A1, WASL,
CAPN1, MSX2, CBR1, FKBP8, RAVER1, PPP2CA, SGSM3, POU2F2, ARHGDIB, NR2C2, REM1, TRIM39, MAP2K6, CHD9, KCNIP2, CDK4, EGFR, CHUK, FLT3, SF3B4, HNRNPC, RIMS2, S100A2, MAP2K1, CDC16,
YWHAH, UBR1, PPP1CA, CDK2, SAMSN1, CUL5, TRAF3, OCRL, ELOB, STAT6, NCOR1, GSTP1, FLNA, CDKN2A, ACTN1, SMARCC1, TSSK2, AMFR, EIF3E, GSTM3, RAC1, EPHB2, SPTBN1, EEF2K, SAFB2,
RAB1A, PSMC1, NR3C2, POU1F1, MYLK2, STUB1, NUMBL, ESRRA, RAI14, NPHP3, TRIM55, PRKN, MCM4, LTK, EPHB4, RAB5C, ARF1, ECT2, PTK2B, FUBP3, KCNIP3, KANK2, MAP2K2, GAPVD1, ROCK1,
IFIT3, ATR, APPL2, PRKCH, RPH3AL, RCOR1, H1-2, SGTA, PACSIN3, CASS4, BCL3, CDK20, EPS8L2, SORBS2, G6PD, CLIC1, CAMK1, ATAD2, GLYR1, SH3KBP1, EPHA1, BIRC2, KDR, E2F1, UBASH3B,
MSN, DDX50, LIMD1, DDX41, PUF60, F13A1, LMO4, MRE11, MYO7A, EIF4A1, RUVBL1, GIT2, PIK3CB, CRKL, RASGRP1, PRKD3, FGR, RPAP3, RNF168, STAP2, PABPC4, SNTB1, MYO1F, RAG1, DNM1,
ERN1, PHGDH, ASAP1, RBPJ, TRIM25, PAK1, SOS1, YBX3, STK11, DHX36, ERCC3, SORBS1, PPFIBP2, EPB41, SMARCA2, EPHA4, HCLS1, ALK, NHLRC1, RELA, RHOA, HRAS, SLA2, KANK1, TRPV1,
SRPK3, RANBP1, CHD3, MTOR, PPID, LATS1, RPS24, UBD, E2F7, HNRNPA2B1, BARD1, NEK1, MAPK3, DSTYK, RPS6KA1, EIF5A2, DDX21, UBASH3A, ARF5, HNF4G, PRKD1, REPS1, NR0B1, RIMS1, SUMO1,
MAP3K8, HNRNPA3, ASB10, CTBP1, STK38, PHF14, NCK2, BAG6, DNAAF4, MARK2, HNRNPA1, RPS11, SNTA1, MCM5, UNC45A, DLG2, RLIM, SUMO4, EPHA5, PRKAA2, KMT2D, CSNK1G2, PTK2, TRRAP, NOX5,
YWHAZ, DDX1, HNRNPDL, DYRK3, RBM8A, RBMY1F, MAPK12, CTTN, PIK3CA, DLG1, ACVRL1, NR4A3, MTA3, ANKRD28, DGKZ, ARRB2, RBM42, KIF1A, RNF11, TNS4, ARAF, SGK1, DOK2, OSTF1, GIT1,
MYL6B, RORA, TGM2, FHL1, RDX, PAX8, S100P, SOD1, LRPPRC, CUL3, WNK1, HIPK3, MAP2K3, CHD7, KDM1A, PPP1CC, RIN2, DVL2, DDR1, ISL1, AKAP1, RAB6B, PRKAR1A, SREK1, YBX1,
PSMC3, MATR3, THRB, NASP, RUFY1, ARHGAP26, ERBB4, RRAS, RBM23, PRKCZ, TTN, FLT4, PTPN11, CDK8, XIAP, EWSR1, SH3GL2, IRS2, MNAT1, UBAP2L, DDX17, NSD1, APBB1, FKBP4, TCF25,
DDX54, IRF1, HNRNPM, SIX3, NOS1, PIAS3, RBM41, CSNK2A2, CDK14, RBM4, RFX3, RUVBL2, GRK5, TNK2, RPS6KA5, RPS23, IGF2BP1, JAK2, SLA, UBL4A, RNF8, HNRNPAB, ELAVL1, TRAF4, JAK1,
LCOR, CSNK1E, CBLB, G3BP1, SCAF4, PIK3R1, RAB7A, TDP2, AHI1, NFKB2, CHEK1, KARS1, CBLC, PIR, TOLLIP, SRMS, PRKACA, CDK7, DHX9, MAP3K2, TYRO3, FOXO3, RFC4, SRSF3, PPP1R12A,
RAB6A, NR1H4, MAPK14, AKT1, GRB2, RBMX, PEAK1, LRRK1, ASB16, KHDRBS2, RHOU, HMBOX1, DAB2IP, TGFBR1, RNF19A, CUL4B, SRSF11, MAP3K3, PPP5C, GSTM1, CCAR1, ITK, RAB35, RBPMS2, PJA1,
CSNK1A1L, SH3BP1, CAPN11, CAMK2B, MAP4K2, FGFR4, PLCB3, CERT1, PDIA6, TXN, DNMT1, UBE2K, CHD4, DTX3, HIPK1, NOTCH1, FGFR1, ARHGEF2, MPP1, PRDX1, KDM5A, RBM7, PRKD2, HLTF, KAT6A,
EPHB1, SPTAN1, RPS6KA3, HRNR, PRKCE, MAP4K5, PTPN6, TRIM21, P3H1, SHANK2, BIRC7, TAOK2, KCNJ3, STAT5B, DDX5, WAS, SBK1, ARHGAP21, MIDEAS, GATA3, STK4, NEK6, SRCAP, INSR, DOK4,
PRKDC, TNS1, ANKZF1, CUL4A, TARDBP, FER, REPS2, TERF2IP, DDX23, ABL1, BAZ1B, TES, TERF1, LCK, FKBPL, SMARCA5, CAMK2A, SNX27, RAF1, CBL, SH3GL3, RBSN, USP20, PRMT2, SRPK1,
MAPK8, PHLPP1, SH3GLB1, KMT2B, PLK1, RAD51, RET, TLX2, CSNK2A1, RAB9A, PJA2, RAB13, KHDRBS3, RNF185, EHMT2, YWHAE, SHB, ARHGEF3, SF1, THRA, PLCG1, EIF2AK1, E2F4, PSMC2, MARK3,
PDPK1, EEF1G, FOXD4L6, CHEK2, KATNA1, ZYX, SNRNP70, AR, PRDX4, MKNK2, HOXB2, NUDT21, RFC2, KCNIP4, WEE1, ARF6, RIT1, ZAP70, CD2AP, PRDX6, CHD1L, E2F2, BUB1, EPB41L2, LIMS1,
HDAC6, PDCD6, RNF126, TRIM59, RFC3, RAB10, TTC3, PRICKLE3, RIN1, BTK, NOSIP, FRS2, TAP1, ST13, MICAL1, EEA1, PRPF6, LIG4, JADE1, VAV2, WRN, PDGFRB, JAK3, MAP3K6, NR2F6,
DAZAP1, COQ8A, NTPCR, SRI, TRAF2, BLM, RBM39, KLC3, PSMC6, RPL8, RBX1, TBC1D4, ASB4, PSTPIP1, RBCK1, NR1D1, TP53BP2, EPB41L5, SH2B2, TXNDC11, DAB1, RAB8A, RBM15, PXN, MTPN,
ARHGAP32, RIPK1, VPS13D, HPCAL1, GAPDH, GRB10, COP1, YWHAQ, SSB, UBXN7, CRTAP, PRP4K, NTRK3, IQGAP1, DTX3L, MAPK15, AURKB, LCP2, FES, DOCK1, NCF4, MAPKAPK2, ESRP2, RNF32, NUDT5,
NR2F1, TRIM28, SUMO3, STAP1, NEBL, SFN, EIF2AK2, HNRNPA0, ERG, AXL, MTHFD1, PDLIM1, NLK, ANKRD1, TPPP, NFKBIB, CDC42, LPP, RAB14, RPA3, IGF1R, PSMD11, HCK, RASA1, FGFR2,
BRAF, MYBL2, TRIM5, MAGED1, EIF2AK3, DHRS2, TRIM24, RAN, SUMO2, RBBP6, FLNC, ZNF638, ARIH2, NOS2, SNX17, USP49, CSTF3, RALY, EIF5B
